response to osmotic stress
Mus musculus, Gene Ontology annotations

Any process that results in a change in state or activity of a cell or an organism (in terms of movement, secretion, enzyme production, gene expression, etc.) as a result of a stimulus indicating an increase or decrease in the concentration of solutes outside the organism or cell.

Identifier: GO:0006970
Synonyms: osmotic response; osmotic stress response
Parent terms: is a response to stress; is a response to abiotic stimulus
Child terms with annotated genes: hypotonic response (13); hyperosmotic response (40); response to salt stress (42); response to non-ionic osmotic stress (1); cellular response to osmotic stress (72)
Aspect: biological process
Evidence codes: IDA direct assay; IEA electronic annotation; IPI physical interaction; ISA sequence alignment; ISO sequence orthology; ISS sequence or structural similarity

Genes annotated directly (13):
- Atf2 (activating transcription factor 2): involved in, ISS; IEA; ISO
- Lrrc8a (leucine rich repeat containing 8A VRAC subunit A): involved in, ISS; ISO; IEA
- Map2k7 (mitogen-activated protein kinase kinase 7): involved in, ISO
- Vac14 (Vac14 homolog (S. cerevisiae)): acts upstream of or within, ISA PMID:11889142
- Plk3 (polo like kinase 3): involved in, ISS; ISO
- Pdzd8 (PDZ domain containing 8): involved in, ISS; IEA; ISO
- Mapk13 (mitogen-activated protein kinase 13): involved in, IEA; ISO
- Map7 (microtubule-associated protein 7): acts upstream of or within, IPI with Trpv4 PMID:14517216 | involved in, IDA PMID:14517216
- Tsc22d2 (TSC22 domain family, member 2): acts upstream of or within, IDA (occurs in metanephros) PMID:17147695
- Trpv4 (transient receptor potential cation channel, subfamily V, member 4): acts upstream of or within, IDA PMID:11025659
- Tsc22d3 (TSC22 domain family, member 3): acts upstream of or within, IDA (occurs in metanephros) PMID:17147695
- Marveld3 (MARVEL (membrane-associating) domain containing 3): acts upstream of or within, ISO
- Kcnma1 (potassium large conductance calcium-activated channel, subfamily M, alpha member 1): involved in, ISO

Further genes annotated to more specific terms (92):
- Mir204 (microRNA 204)
- Mir9-1 (microRNA 9-1)
- Epo (erythropoietin)
- Errfi1 (ERBB receptor feedback inhibitor 1)
- Serpinb6a (serine (or cysteine) peptidase inhibitor, clade B, member 6a)
- Lrrc8c (leucine rich repeat containing 8 family, member C)
- Pdpk1 (3-phosphoinositide dependent protein kinase 1)
- Hsp90aa1 (heat shock protein 90, alpha (cytosolic), class A member 1)
- Ang (angiogenin, ribonuclease, RNase A family, 5)
- Mir29b-1 (microRNA 29b-1)
- Mir451a (microRNA 451a)
- Hnmt (histamine N-methyltransferase)
- Bdkrb2 (bradykinin receptor, beta 2)
- Serpinb6e (serine (or cysteine) peptidase inhibitor, clade B, member 6e)
- Ninj1 (ninjurin 1)
- Nlk (nemo like kinase)
- Slc12a5 (solute carrier family 12, member 5)
- Mir434 (microRNA 434)
- Vps13a (vacuolar protein sorting 13A)
- Scn7a (sodium channel, voltage-gated, type VII, alpha)
- Aqp1 (aquaporin 1)
- Lrrc8d (leucine rich repeat containing 8D)
- Atp1a1 (ATPase, Na+/K+ transporting, alpha 1 polypeptide)
- Xrcc5 (X-ray repair complementing 5)
- Pycard (PYD and CARD domain containing)
- Zfp36l1 (zinc finger protein 36, C3H type-like 1)
- Pkd2 (polycystin 2, transient receptor potential cation channel)
- Kmo (kynurenine 3-monooxygenase)
- Dysf (dysferlin)
- Slc12a2 (solute carrier family 12, member 2)
- Mir100 (microRNA 100)
- Mir29c (microRNA 29c)
- Aqp5 (aquaporin 5)
- Rac1 (Rac family small GTPase 1)
- Pkn1 (protein kinase N1)
- Bax (BCL2-associated X protein)
- Casp3 (caspase 3)
- Rcsd1 (RCSD domain containing 1)
- Slc12a1 (solute carrier family 12, member 1)
- Mtor (mechanistic target of rapamycin kinase)
- Slco1b2 (solute carrier organic anion transporter family, member 1b2)
- Serpinb6d (serine (or cysteine) peptidase inhibitor, clade B, member 6d)
- Trp53 (transformation related protein 53)
- Mir29b-2 (microRNA 29b-2)
- Serpinb6b (serine (or cysteine) peptidase inhibitor, clade B, member 6b)
- Scn2a (sodium channel, voltage-gated, type II, alpha)
- Anxa7 (annexin A7)
- Fbp1 (fructose bisphosphatase 1)
- Cab39 (calcium binding protein 39)
- Itga2 (integrin alpha 2)
- Tspo (translocator protein)
- Slc4a11 (solute carrier family 4, sodium bicarbonate transporter-like, member 11)
- Agt (angiotensinogen)
- Slc2a4 (solute carrier family 2 (facilitated glucose transporter), member 4)
- Mir9-2 (microRNA 9-2)
- Ybx3 (Y box protein 3)
- Ddx3x (DEAD box helicase 3, X-linked)
- Akt1 (Akt serine/threonine kinase 1)
- Mir137 (microRNA 137)
- Rptor (regulatory associated protein of MTOR, complex 1)
- Nlrp3 (NLR family, pyrin domain containing 3)
- Nedd4l (neural precursor cell expressed, developmentally down-regulated gene 4-like)
- Fxyd2 (FXYD domain-containing ion transport regulator 2)
- Stk39 (serine/threonine kinase 39)
- Trpv3 (transient receptor potential cation channel, subfamily V, member 3)
- Serpinb6c (serine (or cysteine) peptidase inhibitor, clade B, member 6c)
- Lrrc8e (leucine rich repeat containing 8 family, member E)
- Mir9-3 (microRNA 9-3)
- Slc12a6 (solute carrier family 12, member 6)
- Mir30b (microRNA 30b)
- Avp (arginine vasopressin)
- Agtr1a (angiotensin II receptor, type 1a)
- Ptk2b (PTK2 protein tyrosine kinase 2 beta)
- Mir99a (microRNA 99a)
- Mknk1 (MAP kinase-interacting serine/threonine kinase 1)
- Mylk (myosin, light polypeptide kinase)
- Capn3 (calpain 3)
- Relb (Relb proto-oncogene, NFKB subunit)
- Ptgs2 (prostaglandin-endoperoxide synthase 2)
- Akr1b1 (aldo-keto reductase family 1 member B)
- Slc2a1 (solute carrier family 2 (facilitated glucose transporter), member 1)
- Casp1 (caspase 1)
- Wnk1 (WNK lysine deficient protein kinase 1)
- Oxsr1 (oxidative-stress responsive 1)
- Sst (somatostatin)
- Pappa2 (pappalysin 2)
- Pck1 (phosphoenolpyruvate carboxykinase 1, cytosolic)
- Wnk3 (WNK lysine deficient protein kinase 3)
- Clcn2 (chloride channel, voltage-sensitive 2)
- Mir7b (microRNA 7b)
- Xrcc6 (X-ray repair cross complementing 6)
- Mlst8 (MTOR associated protein, LST8 homolog (S. cerevisiae))
